Organism: Danio rerio
Source: Gene Ontology annotations
Aspect: molecular function
Evidence codes: IBA biological aspect of ancestor; IEA electronic annotation

Genes annotated directly (3):
- slc6a2 (solute carrier family 6 member 2): enables, IEA
- slc29a4b (asolute carrier family 29 member 4b): enables, IBA
- slc29a4a (solute carrier family 29 member 4a): enables, IBA; IEA

Further genes annotated to more specific terms (4):
- slc18a3a (solute carrier family 18 member 3a)
- slc18b1 (solute carrier family 18 member B1)
- slc18a2 (solute carrier family 18 member 2)
- slc18a3b (solute carrier family 18 member 3b)

GO term: monoamine transmembrane transporter activity
Enables the transfer of monoamines, organic compounds that contain one amino group that is connected to an aromatic ring by an ethylene group (-CH2-CH2-), from one side of a membrane to the other.
Identifier: GO:0008504
Parent terms: is a active transmembrane transporter activity
Child terms with annotated genes: dopamine:sodium symporter activity (1); norepinephrine:sodium symporter activity (1); serotonin:sodium:chloride symporter activity (1); monoamine:proton antiporter activity (4)
